GO term: apoptotic signaling pathway
Species: Sus scrofa
Database: Gene Ontology annotations
Description: The series of molecular signals which triggers the apoptotic death of a cell. The pathway starts with reception of a signal, and ends when the execution phase of apoptosis is triggered.
Identifier: GO:0097190
Synonyms: apoptotic signalling pathway; induction of apoptosis by extracellular signals
Parent terms: is a signal transduction; part of apoptotic process
Child terms with annotated genes: release of cytochrome c from mitochondria (11); granzyme-mediated apoptotic signaling pathway (1); extrinsic apoptotic signaling pathway (49); intrinsic apoptotic signaling pathway (81); mitochondrial outer membrane permeabilization (4)
Aspect: biological process
Evidence codes: IBA biological aspect of ancestor; IEA electronic annotation

Genes annotated directly (2):
- DAP (death associated protein): involved in, IBA; IEA
- TFPT (TCF3 fusion partner): involved in, IBA; IEA

Genes annotated directly: involved in, IEA (20):
- CLEC7A (C-type lectin domain containing 7A)
- P2RX4 (purinergic receptor P2X 4)
- HIP1 (huntingtin interacting protein 1)
- DAPK1 (death associated protein kinase 1)
- NODAL (nodal growth differentiation factor)
- MAP3K5 (mitogen-activated protein kinase kinase kinase 5)
- PTGIS (prostaglandin I2 synthase)
- SGPL1 (sphingosine-1-phosphate lyase 1)
- DIABLO (diablo IAP-binding mitochondrial protein)
- ACVR1C (activin A receptor type 1C)
- APAF1 (apoptotic peptidase activating factor 1)
- DIDO1 (death inducer-obliterator 1)
- MLLT11 (MLLT11 transcription factor 7 cofactor)
- PPARD (peroxisome proliferator activated receptor delta)
- BAX (BCL2 associated X, apoptosis regulator)
- CASP8AP2 (caspase 8 associated protein 2)
- PDE3A (phosphodiesterase 3A)
- SHH (sonic hedgehog signaling molecule)
- SYK (spleen associated tyrosine kinase)
- FASLG (Fas ligand)

Genes annotated directly: involved in, IBA (4):
DAPL1 DAXX PAWR TM2D1

Further genes annotated to more specific terms (115):
- A0A8W4FJ75
- ACVR1B (activin A receptor type 1B)
- AEN (apoptosis enhancing nuclease)
- ATF2 (activating transcription factor 2)
- ATF4 (activating transcription factor 4)
- ATM (ATM serine/threonine kinase)
- BAD (BCL2 associated agonist of cell death)
- BAG3 (BAG cochaperone 3)
- BAG6 (BAG cochaperone 6)
- BAK1 (BCL2 antagonist/killer 1)
- BBC3 (BCL2 binding component 3)
- BCL2L1 (BCL2 like 1)
- BCL2L10 (BCL2 like 10)
- BCL2L11 (BCL2 like 11)
- BCL2L2 (BCL2 like 2)
- BID (BH3 interacting domain death agonist)
- BLOC1S2 (biogenesis of lysosomal organelles complex 1 subunit 2)
- BNIP3 (BCL2 interacting protein 3)
- BOK (BCL2 family apoptosis regulator BOK)
- BRSK2 (BR serine/threonine kinase 2)
- CASP3 (caspase 3)
- CASP6 (caspase 6)
- CASP8 (caspase 8)
- CASP9 (caspase 9)
- CD70 (CD70 molecule)
- CDIP1 (cell death inducing p53 target 1)
- CDKN1A (cyclin dependent kinase inhibitor 1A)
- CHAC1 (ChaC glutathione specific gamma-glutamylcyclotransferase 1)
- CHEK2 (checkpoint kinase 2)
- CLU (clusterin)
- COA8 (cytochrome c oxidase assembly factor 8)
- CYP1B1 (cytochrome P450 family 1 subfamily B member 1)
- DAB2IP (DAB2 interacting protein)
- DDIT4 (DNA damage inducible transcript 4)
- DDX3X (DEAD-box helicase 3 X-linked)
- DDX47 (DEAD-box helicase 47)
- DELE1 (DAP3 binding cell death enhancer 1)
- DYRK2 (dual specificity tyrosine phosphorylation regulated kinase 2)
- E2F1 (E2F transcription factor 1)
- EP300 (E1A binding protein p300)
- EPHA2 (EPH receptor A2)
- ERBB3 (erb-b2 receptor tyrosine kinase 3)
- ERN2 (endoplasmic reticulum to nucleus signaling 2)
- ERO1A (endoplasmic reticulum oxidoreductase 1 alpha)
- FADD (Fas associated via death domain)
- FAS (Fas cell surface death receptor)
- FGFR3 (fibroblast growth factor receptor 3)
- FNIP2 (folliculin interacting protein 2)
- G0S2 (G0/G1 switch 2)
- GSK3A (glycogen synthase kinase 3 alpha)
- GSKIP (GSK3B interacting protein)
- HIC1 (HIC ZBTB transcriptional repressor 1)
- HINT1 (histidine triad nucleotide binding protein 1)
- HIP1R (huntingtin interacting protein 1 related)
- HIPK1 (homeodomain interacting protein kinase 1)
- HIPK2 (homeodomain interacting protein kinase 2)
- HTRA2 (HtrA serine peptidase 2)
- IER3 (immediate early response 3)
- IFI6 (interferon alpha inducible protein 6)
- IFNG (interferon gamma)
- IKBKE (inhibitor of nuclear factor kappa B kinase subunit epsilon)
- IL12A (interleukin 12A)
- IL18 (interleukin 18)
- INHBA (inhibin subunit beta A)
- ITGAV (integrin subunit alpha V)
- ITPR1 (inositol 1,4,5-trisphosphate receptor type 1)
- JMY (junction mediating and regulatory protein, p53 cofactor)
- KDSR (3-ketodihydrosphingosine reductase)
- LAPTM5 (lysosomal protein transmembrane 5)
- LOC100624226 (tumor necrosis factor receptor superfamily member 10A)
- LOC100737977 (tumor necrosis factor receptor superfamily member 10A)
- MYBBP1A (MYB binding protein 1a)
- MYC (MYC proto-oncogene, bHLH transcription factor)
- NFKBIZ (NFKB inhibitor zeta)
- NGF (nerve growth factor)
- NGFR (nerve growth factor receptor)
- P2RX7 (purinergic receptor P2X 7)
- PDCD10 (programmed cell death 10)
- PDK2 (pyruvate dehydrogenase kinase 2)
- PHLDA3 (pleckstrin homology like domain family A member 3)
- PMAIP1 (phorbol-12-myristate-13-acetate-induced protein 1)
- PML (PML nuclear body scaffold)
- POU2F2 (POU class 2 homeobox 2)
- POU4F1 (POU class 4 homeobox 1)
- PPP1R13B (protein phosphatase 1 regulatory subunit 13B)
- PRKDC (protein kinase, DNA-activated, catalytic subunit)
- RHOT2 (ras homolog family member T2)
- RIPK1 (receptor interacting serine/threonine kinase 1)
- RNF41 (ring finger protein 41)
- RPS27L (ribosomal protein S27 like)
- RRP8 (ribosomal RNA processing 8)
- SELENOK (selenoprotein K)
- SMAD4 (SMAD family member 4)
- SNW1 (SNW domain containing 1)
- STK11 (serine/threonine kinase 11)
- STK24 (serine/threonine kinase 24)
- TGFB1 (transforming growth factor beta 1)
- TGFB2 (transforming growth factor beta 2)
- TMEM109 (transmembrane protein 109)
- TMEM117 (transmembrane protein 117)
- TMEM238L (transmembrane protein 238 like)
- TNF (tumor necrosis factor)
- TNFRSF1B (TNF receptor superfamily member 1B)
- TNFSF12 (TNF superfamily member 12)
- TOPORS (TOP1 binding arginine/serine rich protein, E3 ubiquitin ligase)
- TP53 (tumor protein p53)
- TP53BP2 (tumor protein p53 binding protein 2)
- TP63 (tumor protein p63)
- TP73 (tumor protein p73)
- TRADD (TNFRSF1A associated via death domain)
- UBE4B (ubiquitination factor E4B)
- VDAC2 (voltage dependent anion channel 2)
- ZDHHC18 (zinc finger DHHC-type palmitoyltransferase 18)
- ZDHHC3 (zinc finger DHHC-type palmitoyltransferase 3)
- ZNF622 (zinc finger protein 622)
